Organism: Homo sapiens
Source: Gene Ontology annotations
Aspect: molecular function
Evidence codes: EXP inferred from experiment; IEA electronic annotation; ISS sequence or structural similarity

Genes annotated directly (2):
- DTD1: enables, ISS; IEA
- DTD2: enables, EXP PMID:29410408; IEA

GO term: Gly-tRNA(Ala) deacylase activity
Catalysis of the reaction: glycyl-tRNA(Ala) + H2O = tRNA(Ala) + glycine + H+.
Identifier: GO:0106026
Parent terms: is a aminoacyl-tRNA deacylase activity
